Organism: Saccharomyces cerevisiae
Source: YeastEnrichr library GO Biological Process 2018
Set type: genes annotated to a Gene Ontology biological process

Genes (16):
- AIR1 (TRAMP complex RNA-binding subunit)
- AIR2 (TRAMP complex RNA-binding subunit)
- CSL4 (exosome non-catalytic core subunit CSL4)
- DIS3 (exosome catalytic subunit DIS3)
- MTR3 (exosome non-catalytic core subunit MTR3)
- MTR4 (ATP-dependent RNA helicase MTR4)
- PAP2 (non-canonical poly(A) polymerase PAP2)
- RRP4 (exosome non-catalytic core subunit RRP4)
- RRP40 (exosome non-catalytic core subunit RRP40)
- RRP42 (exosome non-catalytic core subunit RRP42)
- RRP43 (exosome non-catalytic core subunit RRP43)
- RRP45 (exosome non-catalytic core subunit RRP45)
- RRP46 (exosome non-catalytic core subunit RRP46)
- RRP6 (exosome nuclease subunit RRP6)
- SKI6 (exosome non-catalytic core subunit SKI6)
- TRF5 (non-canonical poly(A) polymerase TRF5)

Set: tRNA catabolic process (GO:0016078)
